STAT5B (signal transducer and activator of transcription 5B)
Homo sapiens, ChEA3, Enrichr query co-occurrence library

Content: the 300 genes that most often appear with the factor in gene lists submitted for enrichment analysis

Co-occurring genes (298):
STAT3, STAT5A, NCOA3, STAT1, PXDN, FOS, SMAD3, JUN, NOTCH1, PKN1, MYC, PIK3R1, HOOK2, DDR2, EGR1, LRIG1, BHLHE40, IRF1, JAK1, NR3C1, CEBPB, CTDSP2, NFKB1, FYN, TRAF3,
FOXO1, PDPK1, RUNX1, BCL6, ETS1, CDKN1A, CCND1, BCL2, POLR1G, MAPK1, EGFR, FOXO3, PRKCA, JAK2, IGF1R, TGFBR2, STAT6, VEGFA, IL6ST, AURKB, MAPK14, NCOA1, TXNIP, GNPDA1, EPRS1,
RELA, VIM, DNPEP, CCND2, CD44, RARA, ICAM1, PTEN, PRNP, HIF1A, NFIL3, CREBBP, HHAT, CDK6, PRKCB, RXRA, FANCA, MYH9, PLPPR3, EP300, NOTCH2, NFKBIA, SRC, PRKCD, PTP4A3,
JUNB, CELSR1, KIT, PPARG, PRKCSH, RORA, EFNA2, PTPN1, HOOK1, ZFP36L1, ITM2C, PFKFB3, CXCR4, AKT1, IKZF1, PIGU, CTNNB1, ZMIZ1, CEBPA, TP53, LMNA, AHNAK, VCL, FOSL2, DLEC1,
HSPB1, TNFAIP3, COL1A1, IQGAP1, NCOR2, TINAGL1, TFRC, MAP4K4, ACTN1, LITAF, IRS2, FGFR1, HSPD1, TIMP2, KLF6, PIK3CD, DUSP6, SP1, ARID5B, SMARCA2, XBP1P1, RB1, ETS2, CAVIN1, HSP90AA1,
MEF2C, LONP1, CCND3, KLF4, CDKN1B, ZFP36, NDRG1, SOCS3, CLTC, GRB2, DUSP12, NFE2L2, LYN, DPYSL2, TSC22D3, SQSTM1, ZEB1, HSPA8, FLNB, GSN, TCF7L2, IRF8, SOX4, PTK2, ACTB,
CREB1, MBNL1, POLR1B, GNAS, TCF7L1, BRCA1, EPAS1, MRTFA, ABL1, DDIT4, SYK, ITPR1, ID2, PARP1, BTG2, ERBB2, SMAD4, NFIC, APP, DNMT1, BTG1, IRF2, ANXA2, IGF2R, HSPA5,
MAPKAPK2, SGK1, FN1, PTPN11, MCL1, SMARCA4, PRDM1, ESR1, ARID1A, GAPDH, FURIN, MYB, IQGAP2, MET, SATB1, ARHGEF2, ABCA1, CHEK2, RHOA, DNMT3A, FKBP5, LGALS1, EZR, NFKB2, TNS1,
JUND, NF1, GNAI2, CBL, SREBF1, FASN, GSK3B, HSP90AB1, ABLIM1, NFATC1, FZR1, GRB10, MAP3K1, CITED2, VDR, SMAD7, INPP5D, THBS1, BCL2L1, EGR2, PHGDH, NFIA, ZBTB16, CAT, MAF,
PDCD4, ATF3, B2M, C1D, KCNH4, SEC14L2, GADD45B, PLCG1, GADD45A, SOCS1, ANXA1, ITGA6, APOE, PKM, SMAD2, LDLR, PSMB8, ZEB2, ATP6V0A1, TRIB1, MELTF, CUX1, UBC, REL, RHOB,
SRCAP, CLU, GATD3, GATA3, ACLY, SVIL, S100A10, CTSD, TOP2A, MAPK3, MAP3K5, ITGB1, MTCH1, MACF1, SLC2A1, THRA, FADS1, YWHAZ, TGFB1, CHD6, WNK1, LEF1, NAMPT, PDGFRB, JUP,
STAT4, TNC, STAT2, ATM, ATF4, SERPINB8, TPM1, FTH1, TGM2, HMGA1, PTPRC, GLUL, LASP1, ZYX, LDHA, TYK2, MAX, PTCH1, CFLAR, RNASE3, POLR2A, RPS6KA1, IFNAR1
